Organism: Homo sapiens
Source: Enrichr
Each entry lists genes read from a pathway figure of a published paper.

GAL, TRB, VIM, MET, TYR (PMC6813780 F2)
POMC, IRS1, STAT3, NPY, JAK2 (PMC5834531 F6)
LDHA, APC, CPD, LRP6, LRP5 (PMC5337359 F1)
FURIN, MMP2, BDNF, PLG, MMP9 (PMC5835061 F1)
PROC, APC, ROCK2, RHOH, SAA2, SAA1 (PMC3544185 F6)
LATS2, RHOA, LATS1, PAK1, TAFAZZIN, ILK, MST1, NF2 (PMC5836077 F4)
IRF3, BAX, CGAS, BUB3, PIDD1, CDC20 (PMC5836099 F5)
XBP1, BCL2, BAX, TRAF2, ATF6 (PMC5836465 F3)
RAD51, FST, CSH1, VHL, BRCA1 (PMC5085216 F8)
MTCH2, IRF3, ATM, CGAS, BID, ATR (PMC5444348 F1)
APP, CXCR2, CDK5, BAD, GPR3, CHAT (PMC5838471 F1)
TGFB1, POMC, ANGPT2, NPPB, VIP, DKK3, PYY, BMP6 (PMC5839936 F2)
AXIN2, IGF1, SOST, MSC, MTOR, IGF1R (PMC5839951 F1)
STIM1, ATM, TSC2, PDK1, HIF1A, MTOR (PMC5926825 F1)
SHH, SMO, SUFU, SNAI3, PTCH1, GLI2, GLI1, GLI3 (PMC5840486 F1)
RYK, GSK3B, JUN, APC, LRP6, LRP5, RAC1, ROR2 (PMC5840987 F1)
NRP1, CD4, APC, PTEN, PDK1, FOXP3, FOXO1 (PMC5841164 F1)
SHH, MB, SMO, SUFU, PTCH1, ITCH, GLI3 (PMC5841288 F9)
EGLN2, EGLN1, EPAS1, EGLN3, VHL, HIF3A, HIF1AN (PMC4631790 F1)
LCK, CD1D1, CSK, FYN, CD1D, C2 (PMC5841936 F2)
MYC, LIF, SIRT1, HIF1A, MSC, KLF4 (PMC5842063 F1)
BMPR2, SMAD5, GSK3B, SMAD4, ID1, SMAD1, IRS4, MTOR (PMC5562708 F7)
IL33, IL21, IRF4, IL21R, STAT6, KLF4, IL13RA1 (PMC3998825 F1)
MAL, TAC3, CIT, TAC1, TKT, PTS (PMC5845444 F2)
SOCS1, TBK1, IRF3, IRF7, TANK, TLR3 (PMC5845882 F8)
IL22, IL33, CD4, TH, APC, TSLP, IL22B, IFNG (PMC5846367 F2)
ENDOG, GSK3B, BAD, BAX, MTOR (PMC4999903 F8)
GSK3B, BAD, FAS, PTEN, TSC2, TSC1, MTOR, MDM2 (PMC3708799 F2)
G6PC1, NAMPT, SIRT1, PCK1, CLOCK, FOXO1 (PMC6722208 F1)
MEF2B, MEF2A, MEF2D, SFRP2, MEF2C, PLCG1, EGFR, PLCB3 (PMC5762387 F5)
CRP, BMP2, TNF, LRP3, MSX2, RUNX2 (PMC5850680 F1)
TEC, JAM2, RAC2, TOB2, JAM3, CD99 (PMC5851940 F1)
CASP8, NLRP3, FADD, CASP1, RIPK1, TLR4 (PMC6769855 F1)
RNF43, ZNRF3, APC, TCF3, LGR5 (PMC5852597 F1)
ZEB1, GSK3B, APC, FZD5, WNT5A, LRP6, LRP5, ROR1 (PMC5852601 F1)
XIAP, FAS, TRADD, FADD, TNF (PMC5854325 F1)
SOCS3, PTPRD, STAT3, TRIM28, JAK1 (PMC5854428 F2)
MAL, DLAT, SDHB, CIT, SDHC, PDC, SDHA (PMC5854444 F3)
NMNAT2, NAMPT, NMNAT1, NMNAT3, NADSYN1 (PMC5854489 F3)
XIAP, FAS, TRADD, FADD, BID (PMC5855670 F2)

Collection: PFOCR Pathways 2023
